Organism: Gallus gallus
Source: Gene Ontology annotations
Aspect: cellular component
Evidence codes: IEA electronic annotation

Genes annotated directly (1):
- SKA3 (spindle and kinetochore associated complex subunit 3): part of, IEA

GO term: SKA complex
An outer kinetochore complex involved in the attachment of microtubule ends to the chromosomes during mitosis. In humans, it contains the subunits SKA1, SKA2 and SKA3.
Identifier: GO:0170027
Synonyms: SKA1 complex
Parent terms: is a protein-containing complex; part of outer kinetochore
